Relations of Homo sapiens SPCS1 in MSigDB transcription factor motif sets, through Pathway Commons

SPCS1 has its expression controlled by MYOD1; REPIN1; SMAD4; TCF3; TFAP4.